Class c gpcrs (GPCR-C)
Drosophila melanogaster, FlyBase gene groups

Identifier: FBgg0000180
Parent terms: subgroup of G protein coupled receptors (GPCR)
Child terms with annotated genes: Gaba(b) receptors (GABA-B) (3); Mxr metabotropic glutamate-like receptors (MXR) (1); Boss-type receptors (BOSS) (1); Metabotropic glutamate receptors (MGLUR) (1); Unclassified class c gpcrs (GPCR-C-U) (5)

Gaba(b) receptors (GABA-B) (3):
- GABA-B-R1 (metabotropic GABA-B receptor subtype 1)
- GABA-B-R2 (metabotropic GABA-B receptor subtype 2)
- GABA-B-R3 (metabotropic GABA-B receptor subtype 3)

Mxr metabotropic glutamate-like receptors (MXR) (1):
- mtt (mangetout)

Boss-type receptors (BOSS) (1):
boss

Metabotropic glutamate receptors (MGLUR) (1):
- mGluR (metabotropic Glutamate Receptor)

Unclassified class c gpcrs (GPCR-C-U) (5):
- CG44153 (uncharacterized protein)
- CG31760 (uncharacterized protein)
- CG43795 (uncharacterized protein)
- CG32447 (uncharacterized protein)
- smog (smog)
